Disease: Wolfram syndrome
Species: Rattus norvegicus
Database: Rat Genome Database disease ontology annotations
Description: A syndrome that is characterized by diabetes mellitus, optic atrophy, and deafness.
Identifier: DOID:10632
Synonyms: diabetes insipidus and mellitus with optic atrophy and deafness; diabetes insipidus, diabetes mellitus, optic atrophy, and deafness; DIDMOAD; DIDMOAD syndrome; DIDMOADUD; WFS
Parent terms: is a Deaf-Blind Disorders; is a Hereditary Optic Atrophies; is a diabetes insipidus; is a type 1 diabetes mellitus
Child terms with annotated genes: autosomal dominant Wolfram syndrome (2); Wolfram syndrome 1 (1); Wolfram syndrome 2 (1)
Evidence codes: ISO sequence orthology

Genes annotated directly (2):
- mt-Nd1 (NADH dehydrogenase 1, mitochondrial): ISO PMID:9309689
- Wfs1 (wolframin ER transmembrane glycoprotein): ISO from ClinVar PMID:10521293; ISO from CTD PMID:24705017; ISO PMID:9771706

Further genes annotated to more specific terms (2):
Cdk13, Cisd2
